Organism: Canis lupus familiaris
Source: Gene Ontology annotations
Aspect: biological process
Evidence codes: IEA electronic annotation; ISS sequence or structural similarity

Genes annotated directly (1):
- QKI (QKI, KH domain containing RNA binding): involved in, IEA; ISS

Genes annotated directly: involved in, IEA (26):
IL15, STK11, IP6K1, FLCN, HOXC10, NOTCH1, ACTN3, ADAMTS5, LGR4, LAMA4, NOVA2, FOXC2, ACOT13, PLCL1, TLR4, ABHD6, IL18R1, CIDEA, ARRDC3, ATF4, PLCL2, TLE3, MAP2K6, ID1, DDIT3,
NR1D1

GO term: negative regulation of cold-induced thermogenesis
Any process that stops, prevents, or reduces the rate of cold-induced thermogenesis.
Identifier: GO:0120163
Parent terms: is a negative regulation of multicellular organismal process; is a regulation of cold-induced thermogenesis
Regulates: negatively regulates cold-induced thermogenesis
